# vacuole

Organism: Xenopus tropicalis
Source: Gene Ontology annotations
Aspect: cellular component
Further genes annotated only to more specific terms: 363
Evidence codes: IBA biological aspect of ancestor; IEA electronic annotation

A closed structure, found only in eukaryotic cells, that is completely surrounded by unit membrane and contains liquid material. Cells contain one or several vacuoles, that may have different functions from each other. Vacuoles have a diverse array of functions. They can act as a storage organelle for nutrients or waste products, as a degradative compartment, as a cost-effective way of increasing cell size, and as a homeostatic regulator controlling both turgor pressure and pH of the cytosol.

Genes annotated directly: located in, IEA (9):
- tbc1d14 (TBC1 domain family member 14)
- ncstn (nicastrin)
- tbc1d12 (TBC1 domain family member 12)
- XB5954440 (provisional ortholog of major facilitator superfamily domain containing 8)
- cln3 (ceroid-lipofuscinosis, neuronal 3)
- vps41 (VPS41, HOPS complex subunit)
- rb1cc1 (RB1 inducible coiled-coil 1)
- mfsd8 (major facilitator superfamily domain containing 8)
- vma22 (vacuolar ATPase assembly factor VMA22)

Genes annotated directly: is active in, IBA (6):
crb2 ggh glb1 glb1l glb1l2 naglu

Identifier: GO:0005773
Parent terms: is a intracellular membrane-bounded organelle; part of cytoplasm
Child terms with annotated genes: lytic vacuole (293); vacuolar membrane (209); vacuolar lumen (10); autophagosome (56)
